GO term: cellular response to unfolded protein
Species: Sus scrofa
Database: Gene Ontology annotations
Description: Any process that results in a change in state or activity of a cell (in terms of movement, secretion, enzyme production, gene expression, etc.) as a result of an unfolded protein stimulus.
Identifier: GO:0034620
Parent terms: is a response to unfolded protein; is a cellular response to topologically incorrect protein
Child terms with annotated genes: endoplasmic reticulum unfolded protein response (41); mitochondrial unfolded protein response (2)
Aspect: biological process
Evidence codes: IBA biological aspect of ancestor; IEA electronic annotation; ISS sequence or structural similarity

Genes annotated directly (4):
- RHBDD1 (rhomboid domain containing 1): involved in, IBA; IEA
- HSPB8 (heat shock protein family B (small) member 8): involved in, IEA; IBA
- TMBIM6 (transmembrane BAX inhibitor motif containing 6): involved in, IBA; IEA
- OPTN (optineurin): involved in, ISS; IEA

Genes annotated directly: involved in, IEA (5):
- DAXX (death domain associated protein)
- ERN1 (endoplasmic reticulum to nucleus signaling 1)
- BAG3 (BAG cochaperone 3)
- TM7SF3 (transmembrane 7 superfamily member 3)
- HSF1 (heat shock transcription factor 1)

Further genes annotated to more specific terms (42):
- TMBIM4 (transmembrane BAX inhibitor motif containing 4)
- RHBDD2 (rhomboid domain containing 2)
- AMFR (autocrine motility factor receptor)
- ATF6 (activating transcription factor 6)
- NFE2L2 (NFE2 like bZIP transcription factor 2)
- RTCB (RNA 2',3'-cyclic phosphate and 5'-OH ligase)
- HSPA5 (heat shock protein family A (Hsp70) member 5)
- BHLHA15 (basic helix-loop-helix family member a15)
- AATF (apoptosis antagonizing transcription factor)
- EDEM2 (ER degradation enhancing alpha-mannosidase like protein 2)
- XBP1 (X-box binding protein 1)
- ATF3 (activating transcription factor 3)
- HSPD1 (heat shock protein family D (Hsp60) member 1)
- EIF2AK3 (eukaryotic translation initiation factor 2 alpha kinase 3)
- VAPB (VAMP associated protein B and C)
- HERPUD2 (HERPUD family member 2)
- TMTC4 (transmembrane O-mannosyltransferase targeting cadherins 4)
- EDEM3 (ER degradation enhancing alpha-mannosidase like protein 3)
- PARP16 (poly(ADP-ribose) polymerase family member 16)
- CREB3 (cAMP responsive element binding protein 3)
- SERP2 (stress associated endoplasmic reticulum protein family member 2)
- RPAP2 (RNA polymerase II associated protein 2)
- ATF4 (activating transcription factor 4)
- ERLEC1 (endoplasmic reticulum lectin 1)
- RNF7 (ring finger protein 7)
- WFS1 (wolframin ER transmembrane glycoprotein)
- ERN2 (endoplasmic reticulum to nucleus signaling 2)
- HERPUD1 (homocysteine inducible ER protein with ubiquitin like domain 1)
- TSLIG1 (tRNA splicing ligase complex subunit 1)
- DERL3 (derlin 3)
- PARP8 (poly(ADP-ribose) polymerase family member 8)
- EIF2S1 (eukaryotic translation initiation factor 2 subunit alpha)
- OS9 (OS9 endoplasmic reticulum lectin)
- STUB1 (STIP1 homology and U-box containing protein 1)
- DNAJC3 (DnaJ heat shock protein family (Hsp40) member C3)
- PTPN1 (protein tyrosine phosphatase non-receptor type 1)
- ERO1A (endoplasmic reticulum oxidoreductase 1 alpha)
- ABCB10 (ATP binding cassette subfamily B member 10)
- SELENOS (selenoprotein S)
- DERL2 (derlin 2)
- YOD1 (YOD1 deubiquitinase)
- SERP1 (stress associated endoplasmic reticulum protein 1)
